# aldosterone metabolic process (GO:0032341)

Organism: Mus musculus
Source: miEAA, GO Annotations indirect mature

microRNAs (4):
mmu-miR-15a-5p mmu-miR-301b-3p mmu-miR-362-5p mmu-miR-181a-5p
